# HB5 binding targets (part 3 of 3)

Organism: Arabidopsis thaliana
Source: Plant Cistrome DAP-seq (O'Malley et al. 2016)
Assay: DAP-seq on native, methylated leaf genomic DNA
Peaks: 24687
Target rule: peak summit from 1,000 bp upstream to 200 bp downstream of the gene start

Genes with a peak near their start, continued:
AT5G46150, AT5G46160, AT5G46220, AT5G46295, AT5G46320, AT5G46325, AT5G46530, AT5G46580, AT5G46600, AT5G46610, AT5G46650, AT5G46780, AT5G46840, AT5G46871, AT5G46873, AT5G46890, AT5G46900, AT5G46950, AT5G46960, AT5G46980, AT5G47000, AT5G47030, AT5G47060, AT5G47090, AT5G47160,
AT5G47180, AT5G47330, AT5G47480, AT5G47490, AT5G47530, AT5G47540, AT5G47590, AT5G47620, AT5G47890, AT5G47900, AT5G47940, AT5G47970, AT5G48050, AT5G48060, AT5G48110, AT5G48140, AT5G48175, AT5G48220, AT5G48310, AT5G48320, AT5G48385, AT5G48412, AT5G48420, AT5G48460, AT5G48465,
AT5G48470, AT5G48490, AT5G48540, AT5G48550, AT5G48595, AT5G48605, AT5G48657, AT5G48660, AT5G48730, AT5G48790, AT5G49138, AT5G49140, AT5G49152, AT5G49170, AT5G49200, AT5G49210, AT5G49250, AT5G49280, AT5G49370, AT5G49380, AT5G49440, AT5G49540, AT5G49600, AT5G49610, AT5G49760,
AT5G49870, AT5G49900, AT5G49950, AT5G49990, AT5G50020, AT5G50050, AT5G50090, AT5G50100, AT5G50120, AT5G50130, AT5G50170, AT5G50230, AT5G50330, AT5G50335, AT5G50340, AT5G50345, AT5G50350, AT5G50360, AT5G50361, AT5G50410, AT5G50420, AT5G50760, AT5G50805, AT5G50830, AT5G50840,
AT5G51250, AT5G51260, AT5G51340, AT5G51410, AT5G51520, AT5G51610, AT5G51630, AT5G51670, AT5G51730, AT5G51770, AT5G51780, AT5G51790, AT5G51800, AT5G51845, AT5G51880, AT5G51910, AT5G51950, AT5G52050, AT5G52070, AT5G52130, AT5G52150, AT5G52160, AT5G52270, AT5G52280, AT5G52420,
AT5G52430, AT5G52480, AT5G52490, AT5G52530, AT5G52605, AT5G52610, AT5G52670, AT5G52710, AT5G52730, AT5G52740, AT5G52760, AT5G52790, AT5G52840, AT5G53010, AT5G53020, AT5G53030, AT5G53100, AT5G53110, AT5G53140, AT5G53144, AT5G53150, AT5G53320, AT5G53330, AT5G53380, AT5G53451,
AT5G53480, AT5G53500, AT5G53570, AT5G53610, AT5G53780, AT5G53830, AT5G53905, AT5G53910, AT5G53920, AT5G53940, AT5G53960, AT5G54050, AT5G54100, AT5G54130, AT5G54145, AT5G54150, AT5G54165, AT5G54200, AT5G54215, AT5G54300, AT5G54340, AT5G54360, AT5G54370, AT5G54400, AT5G54480,
AT5G54520, AT5G54530, AT5G54540, AT5G54560, AT5G54569, AT5G54585, AT5G54620, AT5G54630, AT5G54760, AT5G54790, AT5G54830, AT5G54850, AT5G54855, AT5G55050, AT5G55110, AT5G55140, AT5G55180, AT5G55350, AT5G55410, AT5G55505, AT5G55508, AT5G55520, AT5G55530, AT5G55550, AT5G55580,
AT5G55640, AT5G55650, AT5G55660, AT5G55750, AT5G55770, AT5G55780, AT5G55855, AT5G55856, AT5G55893, AT5G55960, AT5G56040, AT5G56075, AT5G56240, AT5G56310, AT5G56368, AT5G56430, AT5G56460, AT5G56530, AT5G56560, AT5G56570, AT5G56670, AT5G56700, AT5G56840, AT5G56850, AT5G56960,
AT5G56980, AT5G56990, AT5G57035, AT5G57040, AT5G57060, AT5G57070, AT5G57080, AT5G57123, AT5G57230, AT5G57270, AT5G57340, AT5G57400, AT5G57410, AT5G57610, AT5G57650, AT5G57670, AT5G57710, AT5G57760, AT5G57770, AT5G57785, AT5G57815, AT5G57830, AT5G57950, AT5G57960, AT5G57970,
AT5G58020, AT5G58090, AT5G58100, AT5G58280, AT5G58370, AT5G58390, AT5G58400, AT5G58410, AT5G58412, AT5G58420, AT5G58510, AT5G58520, AT5G58595, AT5G58784, AT5G58787, AT5G58820, AT5G58830, AT5G58900, AT5G58920, AT5G59020, AT5G59050, AT5G59100, AT5G59110, AT5G59130, AT5G59140,
AT5G59360, AT5G59450, AT5G59470, AT5G59480, AT5G59490, AT5G59500, AT5G59660, AT5G59732, AT5G59760, AT5G59770, AT5G59960, AT5G59990, AT5G60000, AT5G60010, AT5G60022, AT5G60090, AT5G60160, AT5G60170, AT5G60310, AT5G60320, AT5G60370, AT5G60380, AT5G60400, AT5G60460, AT5G60520,
AT5G60553, AT5G60710, AT5G60800, AT5G60805, AT5G61120, AT5G61140, AT5G61170, AT5G61190, AT5G61240, AT5G61290, AT5G61340, AT5G61345, AT5G61412, AT5G61450, AT5G61510, AT5G61520, AT5G61530, AT5G61560, AT5G61570, AT5G61590, AT5G61660, AT5G61710, AT5G61720, AT5G61865, AT5G61940,
AT5G61970, AT5G61990, AT5G62110, AT5G62130, AT5G62350, AT5G62370, AT5G62420, AT5G62440, AT5G62460, AT5G62570, AT5G62610, AT5G62620, AT5G62627, AT5G62660, AT5G62710, AT5G62760, AT5G62780, AT5G62900, AT5G63080, AT5G63087, AT5G63120, AT5G63130, AT5G63145, AT5G63150, AT5G63180,
AT5G63190, AT5G63220, AT5G63250, AT5G63270, AT5G63280, AT5G63370, AT5G63410, AT5G63940, AT5G63960, AT5G63990, AT5G64030, AT5G64100, AT5G64110, AT5G64190, AT5G64250, AT5G64270, AT5G64320, AT5G64380, AT5G64420, AT5G64430, AT5G64550, AT5G64552, AT5G64710, AT5G64780, AT5G64790,
AT5G64816, AT5G64820, AT5G64980, AT5G65040, AT5G65100, AT5G65166, AT5G65180, AT5G65207, AT5G65250, AT5G65274, AT5G65300, AT5G65305, AT5G65320, AT5G65340, AT5G65360, AT5G65370, AT5G65440, AT5G65470, AT5G65480, AT5G65550, AT5G65620, AT5G65650, AT5G65687, AT5G65880, AT5G65900,
AT5G65910, AT5G65925, AT5G66050, AT5G66240, AT5G66310, AT5G66330, AT5G66340, AT5G66430, AT5G66550, AT5G66567, AT5G66568, AT5G66580, AT5G66590, AT5G66650, AT5G66660, AT5G66670, AT5G66710, AT5G66720, AT5G66770, AT5G66790, AT5G66815, AT5G66816, AT5G66817, AT5G66910, AT5G66960,
AT5G67130, AT5G67170, AT5G67220, AT5G67390, AT5G67430, AT5G67455, AT5G67460, AT5G67490, AT5G67540, AT5G67550, AT5G67610, AT5G67620, ATA27, ATAF2, ATATH8, ATB BETA, ATB' ALPHA, ATCAD4, AtCDC48C, ATCHX1, ATCS, ATCSA-1, ATCSLA09, ATCSLB05, ATERDJ2A,
ATERDJ3B, ATG12A, ATG18H, ATG2, ATG8E, ATG8F, ATGA2OX3, ATGRIP, ATH1, ATH9, AtHB23, ATHB54, ATHXK4, ATI1, ATI2, AtIPCS1, AtIPCS2, ATJ6, ATK4, ATL15, ATL4, ATL63, ATL9, AtLEA4-1, ATM,
ATM2, ATMAP4K ALPHA1, ATMDAR2, ATML1, ATMS1, AtMYB103, ATN1, ATOBGM, ATP-PRT2, ATP5, ATPI4K ALPHA, ATPMEPCRC, ATPMEPCRD, ATR2, ATRER1A, ATS3, AtS40-3, ATSIK, ATSK12, ATSPO11-1, ATSPS4F, ATXR2, ATXRCC1, AUF1, AUF2,
AUG1, AUG4, AUG7, AVA-P4, AXR3, AXS1, AXS2, AZI1, B ALPHA, BAG2, BAG7, BAM1, BAM2, BAM4, BAM7, BAP1, BARS1, BAS1, BASL, BASS2, BAT1, BBD1, BBX12, BBX14, BBX15,
BBX21, BBX27, BBX28, BBX30, BCA3, BCA4, BCAT7, BDG1, BEE2, BEH1, BEH2, BEH4, BEL1, BEL10, BEN1, BETA-TIP, BETA-VPE, BFT, BGAL1, BGAL12, BGAL2, BGAL7, BGAL8, BGL2, BGLU16,
BGLU17, BGLU18, BGLU21, BGLU22, BGLU24, BGLU27, BGLU3, BGLU31, BGLU32, BGLU36, BGLU40, BGLU43, BGLU45, BGLU47, BGLU5, BGLU9, bHLH071, bHLH093, bHLH115, BHLH32, BHLH92, BIL4, BIM1, BIN2, BIN4,
BIO1, BIP3, BIR1, BLH3, BLH4, BLH5, BLH7, BMY3, BNQ2, BON1, BON3, BOP1, BOP2, BOR1, BOR4, BPA1, BPC3, BPC6, BPM4, BPM6, BPS1, BRC1, BRCC36A, BRD4, BRG3,
BRI1, BRK1, BRL1, BRL2, BRL3, BRS1, BRU6, BRX-LIKE3, BSK1, BSK2, BSL3, BSM, BSMT1, BST1, BSU1, BTF3, BTI3, BTR1L, BTS, BUB3.2, BUD2, BZIP17, bZIP2, BZIP27, bZIP4,
bZIP43, bZIP44, bZIP48, bZIP58, BZIP60, bZIP7, bZIP75, BZIP9, C/VIF2, C4H, CAB2, CAC2, CAD1, CAD5, CAD9, CAF1, CAF1b, CAK4, CAL, CALS1, CAM2, CAM3, CAM4, CAM6, CAMS1,
CAN, Cand1, Cand2, Cand3, CARB, CASP1, CASP4, CAT1, CAT2, CAT3, CAT8, CAX2, CAX3, CAX5, CAX7, CB5-D, CBF1, CBF2, CBL2, CBL8, CBL9, CBP20, CBP60G, CCB1, CCB4,
CCD7, CcdA, CCL, CCP2, CCR1, CCR2, CDC2, CDC20.2, CDC6, CDEF1, CDKB1;2, CDKD1;1, CDL1, CDPK1, CDPK19, CDPK9, CEP1, CEP2, CEP3, CER3, CER4, CES, CES101, CESA1, CESA10,
CESA2, CESA6, CESA9, CH1, CHIA, ChiC, CHR23, CHR24, chr31, CHR40, CHX11, CHX16, CHX17, CHX2, CHX23, CIA2, CIB22, cICDH, CID3, CID6, CID9, CIL, CINV1, CIP1, CIP111,
CIP4.1, CIP7, CIPK12, CIPK17, CIPK2, CIPK22, CIPK25, CIPK26, CIPK3, CIPK5, CIPK7, CIPK9, CK1, CKB1, CKB4, ckl10, ckl12, CKL13, ckl4, ckl5, CKL6, CKX3, CKX7, CLC-A, CLC2,
CLE12, CLE13, CLE14, CLE17, CLE18, CLE19, CLE2, CLE21, CLE27, CLE8, CLL1, CLL2, CLPB4, CLPR4, CM1, CM3, CML23, CML41, CMT1, CMT2, CMT3, CNBT1, CNGC1, CNGC12, CNGC17,
CNGC18, CNGC3, CNGC4, CNGC7, CNX1, CNX5, CNX7, COB, COBL10, COBL6, COPT2, COPT3, COR27, COR413-PM2, COR47, COV1, COW1, COX15, COX6B, CP1, CPC, CPD, CPFTSY, cpHsc70-2, CPK15,
CPK21, CPK26, CPK29, CPK4, CPK6, CPK9, CPL3, CPN20, CPNIFS, CPSF100, CPT, cPT8, CRA1, CRC, CRCK2, CRCK3, CRD1, CRF11, CRF2, CRF5, CRK, CRK10, CRK25, CRK3, CRK37,
CRK4, CRK40, CRK5, CRK7, CRLK1, CRP4, CRR2, CRR7, CRU2, CSD1, CSDP1, CSI1, CSK, CSLA03, CSLA14, CSLB02, CSLB04, CSLB06, CSLC04, CSLC12, CSLC6, CSLD3, CSLD5, CSLG2, CSLG3,
CSN6B, CST, CSTF77, CSY1, CSY5, CTF2B, CTL2, CUL4, CVL1, CVP2, CWINV2, cwINV6, CXE16, CXE17, CXIP2, CYC3B, CYCA3;4, CYCB1;3, CYCB2;1, CYCD1;1, CYCD3;1, CYCD5;1, CYCD6;1, CYCJ18, cycp3;1,
CYCP3;2, CYCP4;2, CYCT1;1, CYCT1;3, CYN, CYP705A1, CYP705A12, CYP705A21, CYP705A24, CYP705A3, CYP705A33, CYP705A5, CYP705A8, CYP705A9, CYP706A1, CYP706A2, CYP706A5, CYP706A7, CYP707A1, CYP707A3, CYP708A3, CYP709B1, CYP710A1, CYP710A3, CYP710A4,
CYP711A1, CYP712A2, CYP714A1, CYP716A2, CYP718, CYP71A15, CYP71A16, CYP71A18, CYP71A19, CYP71A20, CYP71A24, CYP71A25, CYP71B11, CYP71B13, CYP71B16, CYP71B2, CYP71B20, CYP71B22, CYP71B25, CYP71B26, CYP71B30P, CYP71B37, CYP71B4, CYP71B5, CYP71B7,
CYP72A9, CYP72C1, CYP735A2, CYP76C4, CYP76C7, CYP78A10, CYP78A6, CYP78A9, CYP79B3, CYP79C1, CYP79C2, CYP81D3, CYP81F2, CYP81F4, CYP81K2, CYP82C3, CYP82C4, CYP84A4, CYP86A7, CYP86C1, CYP87A2, CYP90D1, CYP91A2, CYP94B1, CYP94B2,
CYP94C1, CYP94D2, CYP96A1, CYP96A10, CYP96A13, CYP96A14P, CYP96A2, CYP96A3, CYP96A4, CYP96A5, CYP96A8, CYS2, CYSB, CYSC1, CYSD1, CYSD2, CYT1, D6PK, DA1, DABB1, DAD2, DAG1, DAR5, DAR7, DAW1,
DAYSLEEPER, DAZ2, DCF, DCL4, DD18, ddf2, DEAR3, DEG14, DEG2, DELTA-TIP, DES-1-LIKE, DES1, DEX1, DFC, DFL1, DFR, DGD2, DGK2, DGK3, DGK5, DGL, DGR2, DHAR1, DHDPS2, DHNAT2,
DIC3, DIM1B, DIN4, DIR6, DIS1, DL1D, DLAH, DME, DML1, DML3, DMR6, DND1, dNK, DOF2.4, DOF4.3, DOG1, DPA, DPE1, DPMS3, DRB5, DRD1, DREB1A, DREB2B, DRIP1, DRIP2,
DRM1, DRM2, DRNL, DRP3A, DRT100, DTA2, DTX35, DUR3, DWA2, DXPS1, E1 ALPHA, E12A11, E2F3, EBS, EC1.3, EC1.4, ECA2, ECS1, ECT8, EDA11, EDA3, EDA32, EDA34, EDA36, EDD1,
EDS5, EFS, EGL3, EIF3A, EIF3C, eIF6A, eIFiso4G2, EIL3, EIN2, ELF4, ELF4-L2, ELF9, ELI3-1, ELM1, ELO1, ELP, ELP1, EMB1025, EMB1030, EMB1075, emb1138, EMB1144, emb1211, emb1345, EMB140,
emb1441, EMB1687, emb1688, EMB1895, emb1967, EMB2001, emb2076, emb2171, emb2184, EMB2247, EMB2279, EMB2296, EMB2369, emb2394, emb2410, emb2735, emb2739, EMB2745, EMB2758, EMB2777, EMB2794, EMB3135, EMB3136, EMB3141, EMB3147,
EME1B, EML1, EMS1, ENA, ENGase85B, ENODL1, ENODL12, ENODL19, ENODL8, ENP, ENT1, ENT6, ENT7, EOL1, EP1, EPC1, EPF1, EPS1, ER, ERCC1, ERD10, ERD2, ERD2B, ERD3, ERD5,
ERD6, ERDL6, ERF11, ERF2, ERF3, ERF38, ERF4, ERF53, ERF6, ERF71, ERF8, ERL1, ERL2, ERMO2, ESC, ESE2, ESE3, ESL1, ESP, ESR1, ETR2, ETT, EXL4, EXL6, EXLA2,
EXO70A1, EXO70C1, EXO70D1, EXO70D2, EXO70E1, EXO70F1, EXO70H1, EXO70H5, EXP26, EXP3, EXPA11, EXPA16, EXPA17, EXPA18, EXPA2, EXPA21, EXPA22, EXPA23, EXPA7, EXPA9, EXPB1, EXT4, FAAH, FAB1, FAB1A,
FAB1B, FAC1, FAD2, FAD6, FAF1, FAH1, FAMT, FAO3, FAR1, FAR4, FAR7, FAS2, FBA4, FBA8, FBH3, FBS1, FD3, FdC2, FDH, FDM3, FED A, FEI1, FER4, Fes1B, FEY,
Fh5, FHA2, FHY1, FIB2, FIE, FIM5, FIO1, FIP1, FIS2, FLA1, FLA10, FLA12, FLA13, FLA15, FLA16, FLA5, FLA7, FLC, FLD, FLS2, FLS3, FLS4, FLS5, FMA, FMO,
FMO GS-OX1, FMO GS-OX2, FMO1, FOLB3, FOLK, FRA1, FRB1, FRI, FRO6, FRS1, FRS12, FRS9, FRU, FRUCT5, FSD2, FT, FTRA1, FU, FUC95A, FUM2, FUS12, FUS3, FUS6, FUS9, FUT11,
FUT12, FUT3, FUT4, FUT6, FUT9, FXG1, FZF, G-TMT, G18E, G18F, G6PD3, G6PD5, G6PD6, GA1, GA20OX1, GA20OX3, GA20OX4, GA20OX5, GA2OX6, GA2OX7, GA2OX8, GA3OX1, GA3OX4, GAD, GAE3,
GAE5, GALS1, GALS3, GAMMA CA1, GAMMA-H2AX, GAMMA-TIP, GAMMA-VPE, GAMT2, GAS41, GASA1, GASA4, GATA11, GATA14, GATA17, GATA20, GATA23, GATA27, GATA3, GATA7, GATB, GATL10, GATL5, GATL7, GAUT1, GAUT11,
GAUT14, GAUT15, GBF2, GBF6, GBSS1, GC1, GCR1, GDI1, GDI2, GDU2, GDU3, GDU4, GDU7, GEA6, GEM, GEX2, GEX3, GGH2, GGP1, GGPS3, GGT1, GGT2, GGT4, GH3.17, GH3.3,
GH3.4, GH9A1, GH9B10, GH9B12, GH9B5, GH9C1, GH9C2, GI, GID1A, GID1B, GIK, GILT, GIP1, GIS, GL2, GL22, GL3, GLC, GlcNAc1pUT1, GLDP1, GLE1, GLIP1, GLL22, GLP4, GLP5,
GLP8, GLR2, GLR2.1, GLR2.3, GLR2.6, GLR3.4, GLTP1, GLTP2, GLTP3, GLU1, GLUR2, GLX2-4, GLY3, GLYI4, GLYI8, GLYR1, GME, GNL2, GolS4, GolS7, GONST3, GONST4, GP ALPHA 1, GPAT1, GPAT3,
GPAT4, GPDHp, GPT1, GPT2, GPX2, GPX7, GR-RBP2, GR1, GRF1, GRF11, GRF6, GRF8, GRH1, GRI, GRL, GRP14, GRP23, GRP2B, GRP5, GRX480, GrxC5, GRXS17, GS2, GSA1, GSH1,
GSH2, GSK1, GSL03, GSL04, GSL05, GSL1, GSL8, GSO1, GSR 1, GSTF10, GSTF12, GSTF14, GSTF4, GSTF5, GSTU1, GSTU11, GSTU15, GSTU18, GSTU19, GSTU21, GSTU23, GSTU25, GSTU26, GSTU28, GSTU3,
GSTU4, GSTU5, GSTU6, GSTZ2, GT18, GT2, GT72B1, GTB1, GTE6, GTF2H2, GTG1, GTL1, GTR1, GulLO1, GulLO3, GulLO5, GulLO7, GUN1, GUS2, GUS3, GXMT1, GYRB2, H2AXA, HA1, HA3,
HA7, HAB1, HAB2, HAC5, HAI3, HAM1, HAP13, HAP6, Haspin, HAT1, HAT14, HAT2, HAT3, HB-12, HB-2, HB-3, HB-7, HB17, HB2, HB21, HB22, HB25, HB28, HB30, HB31,
HB32, HB33, HB34, HB4, HB6, HCC2, HCF101, HCF106, HCF109, HCF152, HCF153, HCF208, HCF243, HDA6, HDA7, HDG1, HDG11, HDG2, HDG3, HDG4, HDG8, HDK, HDT4, HEMA1, HEMA2,
HEMD, HEMG2, HEN1, HERK1, HEXO2, HFR1, HHP2, HHP4, HIK, HINT3, HIPP20, HIPP21, HIPP22, HIPP25, HK5, HKL3, HKT1, HMA4, HMA5, HMG1, HMGB1, HMGB2, HMGB3, HO2, HO4,
HOL1, HOS3-1, HOT5, HP6, HPR3, HPT1, HR1, HR3, HR4, Hrd1B, HSBP, HSF4, HSFA6B, HSFB3, HSFB4, HSFC1, HSL1, HSP101, HSP17.4, HSP70T-2, HSP81-3, Hsp81.4, Hsp89.1, HSP91, HSP93-III,
HT1, HTA11, HTA13, HTA6, HTB9, HVA22C, HVA22D, HVA22E, HVA22F, HVA22G, HWI1, HWS, HXK1, HXK2, HY2, HYD1, HYL1, HYR1, IAA1, IAA12, IAA14, IAA15, IAA16, IAA2, IAA30,
IAA33, IAA6, IAA7, IAA8, IBM1, IBR1, IBR5, IBS1, ICE1, ICK3, ICK5, ICK6, ICME-LIKE2, ICR1, IDA, IDD1, IDD11, IDD2, IDD7, IDH-VI, IDH1, IDL1, IDL3, IDL5, IGMT1,
IGMT2, IGMT3, IGMT5, IIL1, IM, IMD1, IMK2, IMPA-5, INO, INT1, IOS1, IP5PI, IPK1, IPK2a, IPP1, IQD1, IQD12, IQD19, iqd2, IQD26, IQD27, IQD28, IQD29, Iqd4, IQD5,
iqd9, IRE1-1, IRT2, IRX12, IRX14, IRX14-L, IRX15, IRX9-L, ISA1, ISU1, IWS2, J2, JAL22, JAL23, JAL31, JAL33, JAL34, JAZ3, JAZ4, JMJ14, JP630, JR1, KAI2, KAN, KAN3,
KAPP, KAS III, KASI, KCO2, KCO5, KCO6, KCR2, KCS2, KCS21, KCS5, KCS8, KEA2, KICP-02, Kin3, KINESIN-12B, KINESIN-13A, KING1, KIPK, KIS, KLCR2, KMS1, KNAT7, KOB1, KOM, KOR2,
KRP2, KT1, KT2, KT2/3, KUF1, La1, LAC1, LAC12, LAC2, LAC7, LAC8, LACS1, LACS2, LACS6, LACS9, LAF1, LAG1, LAG13, LAS, LAS1, LAX3, LBA1, LBD11, LBD14, LBD15,
LBD16, LBD21, LBD25, LBD27, LBD32, LBD35, LBD37, LBD39, LBD9, LCD, LCR, LCR1, LCR17, LCR2, LCR20, LCR21, LCR22, LCR24, LCR26, LCR28, LCR3, LCR30, LCR32, LCR34, LCR36,
LCR37, LCR38, LCR39, LCR45, LCR46, LCR47, LCR48, LCR51, LCR58, LCR59, LCR6, LCR60, LCR61, LCR62, LCR63, LCR69, LCR7, LCR72, LCR73, LCR76, LCR8, LCR81, LDL2, LDOX, LEA18,
LECRKA4.2, LEP, LETM2, LEW3, LGO, LGT9, LHCA2, LHCB2.1, LHCB3, LHCB5, LHT1, LHT2, LINC2, LINC3, LLG3, LNG2, LOG2, LOG6, LOG8, LOG9, LOL1, LON3, LON4, LOS1, LOS4,
LOV1, LOX1, LOX4, LOX5, LP1, LPAT4, LPP3, LPPbeta, LPR1, LpxD1, LQY1, LRL3, LRX3, LSH5, LSH6, LSH7, LSH9, LSM1A, LSM1B, LSM6A, LSM6B, LSU1, LSU2, LSU3, LSU4,
LTP, LTP12, LTP2, LTP4, LTPG1, LUL3, LUL4, LUP1, LUP2, LUP5, LYK4, LysoPL2, LZF1, MAKR4, MAMI, MAN1, MAN2, MAP1C, MAP2B, MAP3KA, MAP65-8, MAP70-1, MAP70-5, MAPKKK13, MAPKKK14,
MAPKKK16, MAPKKK20, MAPKKK6, MAPR3, MAX2, MBD13, MBD7, MBF1A, MBR1, MC3, MC6, MC7, MCA1, MCM10, MDAR1, MDAR4, MDH, MDHAR, MDO1, MDP40, MEB2, MEE11, MEE13, MEE14, MEE15,
MEE21, MEE23, MEE27, MEE56, MEE59, MEE60, MEE62, MEE66, MEE9, MEF22, MEF7, MEK1, MEO, MES1, MES10, MES16, MES17, MES9, MGL, MGP1, MGT1, MGT2, MGT5, MHX, MIF1,
MIF3, MIOX4, MIR156f, MIR157a, MIR158b, MIR162b, MIR163, MIR164c, MIR166d, MIR166e, MIR167a, MIR167c, MIR169d, MIR169h, MIR172c, MIR172e, MIR173, MIR2111a, MIR2111b, MIR390a, MIR390b, MIR391, MIR393a, MIR395c, MIR397b,
MIR399d, MIR399f, MIR400, MIR404, MIR405a, MIR406, MIR407, MIR426, MIR472, MIR775, MIR780, MIR823, MIR826a, MIR829, MIR846, MIR857, MIR858a, MIR865, MIR866, MIR869, MIRO2, MKK7, MKP1, MKS1, ML1,
ML2, ML3, MLO1, MLO12, MLO2, MLO3, MLO4, MLO6, MLP168, MLP28, MLP34, MLP423, MLP43, MLS, MMP, MMT, MMZ2, MO1, MOB1-like, MORF1, MPC, MPK1, MPK15, MPK19, MPK20,
MPK3, MPK4, MPK9, MPPalpha, MRB1, MRH1, MRU1, MS1, MS2, MSBP1, MSH5, MSI3, MSL10, MSL4, MSL5, MSR1, MSR2, MSRB1, MSRB3, MSRB5, MSRB7, MSS1, MT2A, MT3, mtACP3,
MTHFR2, MTK, mtLPD1, mtLPD2, MTN1, MTO3, MTPB1, MUB1, MUB5, MUB6, MUM4, MUR1, MVD1, MYB100, MYB102, MYB105, MYB11, MYB113, MYB114, MYB118, MYB119, MYB121, MYB122, MYB14, MYB15,
MYB2, MYB21, MYB22, MYB24, MYB28, MYB29, MYB3, MYB30, MYB33, MYB34, MYB37, MYB39, MYB40, MYB42, MYB45, MYB50, MYB52, MYB53, MYB55, MYB57, MYB58, MYB6, MYB60, MYB64, MYB65,
MYB66, MYB76, MYB81, MYB83, MYB84, MYB85, MYB86, MYB89, MYB9, MYB90, MYB96, MYBC1, MYBL2, MYC2, MYC3, MYC4, MYR1, NAC003, NAC007, NAC011, NAC019, NAC023, NAC032, NAC036, NAC042,
NAC047, NAC052, NAC070, NAC071, NAC074, NAC077, NAC080, NAC082, NAC083, NAC086, NAC088, NAC089, NAC090, NAC095, NAC096, NAC097, NAC099, NAC1, NAC3, NAC6, NADK1, NADK2, NADP-ME2, NAGS1, NAI1,
NAI2, NAMT1, NAP, NAP12, NAP5, NAP57, NAPRT2, NAS1, NAS2, NAS3, NAS4, NAT12, NAT8, NAXT1, NCED3, NCED6, NCED9, NCRK, NDA1, NDA2, NDB1, NdhL, NdhO, NdhS, NDP1,
NDPK1, NEK2, NEK3, NEK6, Nek7, NET1B, NET1C, NET3A, NF-YA1, NF-YA3, NF-YA6, NF-YA9, NF-YB5, NF-YB8, NF-YC6, NF-YC8, NFU1, NFU2, NFU3, NG1, NGA1, NGA2, NGA3, NHD1, NHD2,
NHL12, NHL2, NHO1, NHX2, NHX3, NHX5, NHX8, NIA2, NiaP, NIC1, NIK2, NIP1, NIP4;2, NIP6;1, NIT1, NIT4, NLA, NLP1, NLP7, NOGC1, NOI, nPAP, NPC1, NPC2, NPC3,
NPC6, NPGR1, NPR1, NPR4, NPU, NQR, NRP2, NRPB4, NRPB6A, NRPB8B, NRPB9B, NRPE3B, NRPE5, NRT1.1, NRT1.6, NRT1.9, NRT1:2, NRT2.3, NS1, NSF, NSL1, NSP2, NST1, NTL, NTL8,
NTM1, NTMC2T4, NTRA, NUA, NUDT11, NUDT12, NUDT17, NUDT18, NUDT20, NUDT21, NUDT4, NUDT9, NUDX1, NUDX15, NUDX25, NUDX27, NYC1, OBP1, OBP2, OBP3, OBP4, OCT2, OCT4, OCT6, OEP37,
OEP80, OFP13, OFP15, OFP8, OFP9, OLI2, OMT1, OMTF3, OPS, OPT2, OPT4, OPT5, OPT6, OPT9, ORA47, ORP1C, ORP1D, ORP2A, ORP2B, ORP4A, ORP4B, ORS1, OSB3, OTP43, OTP81,
OZF1, OZF2, P1R1, p24delta5, P5CS1, P5CS2, PA2, PA200, PAB1, PAB5, PABN1, PAD4, PAE2, PAF1, PAF2, PAI2, PAL2, PAL3, PAO2, PAO4, PAO5, PAP15, PAP18, PAP19, PAP2,
PAP21, PAP3, PAP7, PAP9, PAPP2C, PAPS3, PARP1, PARVUS, PAT1, PATL1, PBB1, PBE1, PBP1, pBRP2, PBS1, PCAP1, PCB2, PCK1, PCK2, PCME, PCR1, PCS1, PCS2, PDC3, PDCB1,
PDE135, PDE149, PDE318, PDE327, PDE338, PDF1.2c, PDF1.5, PDF1A, PDF2, PDF2.5, PDH-E1 BETA, PDIL1-2, PDIL1-3, PDIL1-6, PDLP1, PDLP3, PDLP6, PDLP7, PDLP8, PDX1.2, PEL1, PELPK2, PEN1, PEN2, PEN3,
PEP, PEP7, PEPR1, PEPR2, PER4, PERK10, PERK13, PERK4, PES2, PETC, PEX11B, PEX11E, PEX19-2, PEX4, PFA-DSP5, PFD1, PFD5, PFK1, PFK5, PFK6, PFK7, PFN2, PGAZAT, PGDH, PGLCT,
PGPS2, PGR5, PGR5-LIKE A, PGR7, PGRL1B, PGSIP1, PGSIP4, PGSIP5, PGSIP8, PH1, PHB4, PHOT2, Phox1, PHS1, PHT1;1, PHT1;2, PHT4;1, PHT4;2, PHT4;3, PHT4;5, PHV, PHYD, PI, PI4K GAMMA 7, PIF3,
PIF4, PIL6, PIMT1, PIMT2, PIN1, PIN3, PIN5, PIN8, PIP1;5, PIP1A, PIP1B, PIP1C, PIP2;4, PIP2;5, PIP2A, PIP2B, PIP3, PIP5K1, PIP5K9, PIPK10, PIRL3, PIRL4, PIRL5, PIRL6, PIRL7,
PIRL8, PIRL9, PIS1, PK1B, PK3, PKDM7D, PKL, PKS1, PKT4, PLA-I{gamma}1, PLA2-ALPHA, PLA2-DELTA, PLAT1, PLC1, PLC4, PLC9, PLDALPHA1, PLDALPHA2, PLDBETA2, PLDDELTA, PLDGAMMA1, PLDP1, PLE, PLIM2a, PLL1,
PLL5, PLP1, PLP6, PLS, PLT1, PMD1, PMD2, PME2, PME3, PME44, PME5, PME61, PMEI1, PMSR2, PMT1, PMT5, PnsB5, PnsL4, POL, POLA3, POLGAMMA2, POLH, POP2, POR, PP2-A12,
PP2-A13, PP2-A8, PP2A, PP2A-1, PP2A-4, PP2C52, PP2CA, PP5.2, PPa4, PPC1, PPC3, PPC4, PPCK2, PPD1, PPDK, PPI2, pPLAIIIbeta, PPOX, PPR40, PPT2, PRA1.B2, PRA1.B3, PRA1.F4, PRA1.H, PRAF1,
PRE1, PRE5, PRF1, PRF5, PRMT4A, PRN, PROPEP1, PROPEP2, PROPEP3, PROPEP4, PROPEP6, PRORP1, PRORP2, PROT2, PRP4, PRR1, PRR2, PRS, PRXR1, PSAE-1, PSAK, PSAT, PSB28, PSBO1, PSBR,
PSBY, PSF1, PSI-P, PSK1, PSK3, PSK4, PSK5, PSKR2, PSL4, PSRP3/1, PSY1R, PTAC7, PTB3, PTF1, PTI1-4, PTL, PTM, PTR3, PTR6, PUB15, PUB18, PUB19, PUB25, PUB29, PUB39,
PUB4, PUB43, PUB45, PUB9, PUCHI, PUM10, PUM14, PUM15, PUM25, PUM4, PUM7, PUMP1, PUP5, PUT2, PUX1, PUX2, PUX4, PVA12, PXN, PYD1, PYD4, PYK10, PYL1, PYL2, QRT1,
QRT2, QRT3, QUL1, QUL2, QWRF2, QWRF4, RA-5, RAB7A, RAB8, RAB8C, RABA1b, RABA1e, RABA2c, RABA2D, RABA5a, RABA5d, RABA6a, RABB1a, RABC2A, RABC2b, RABG1, RABG3d, RABG3E, RABH1c, RAD51B,
RAD51C, RALF23, RALFL10, RALFL11, RALFL15, RALFL18, RALFL20, RALFL27, RALFL31, RALFL6, RALFL7, RAN-1, RAN1, RAN4, RANBP1, RAP2.1, RAP2.10, RAP2.2, Rap2.6L, RAP2.9, RAV2, RBE, RBL1, RBL15, RBL4,
RBL5, RBL7, RBOH F, RBOHA, RBOHB, RBP-DR1, RBP31, RBP47B, RCA, RCAR3, RCD1, RCI2B, RCY1, RD19, RD2, RD21A, RD21B, RDM4, RDR1, RECQL2, REF6, RER1B, REV, REV1, RFL1,
RFNR1, RFNR2, RFO1, RFR1, RGA1, RGE1, RGF1, RGF7, RGF9, RGL1, RGL2, RGLG2, RGLG3, RGLG4, RGP2, RGTA2, RGXT1, RGXT3, RH39, RH8, RHA1, RHA1B, RHA2A, RHA2B, RHA3A,
RHB1A, RHD1, RHD3, RHL41, RHM1, RHS18, RHS6, RIC1, RIC10, RIC3, RIC4, RID2, RIN13, RIN4, RING1B, RIP3, RK1, RK3, RKD1, RKD2, RKD3, RKD4, RKF3, RKP, RL6,
RLK, RLK4, RLP11, RLP20, RLP28, RLP29, RLP32, RLP34, RLP35, RLP4, RLP42, RLP44, RLP45, RLP47, RLP5, RLP55, RNR2A, RNS1, ROC3, ROC5, ROC7, ROD1, ROF1, ROPGAP3, ROPGEF13,
ROPGEF3, ROPGEF4, ROPGEF6, ROS3, ROT3, ROT4, ROXY1, RPA, RPF2, RPH1, RPI2, RPL12-A, RPL12-B, RPL15, RPL18, RPN13, RPP27, rps15ae, RPS18C, RPT2, RPT2a, RPT6A, RR13, RR16, RR24,
RR3, RR5, RRA2, RRA3, RRC1, RRP41L, RRTF1, RS2Z32, RSH2, RST1, RSZ22a, RTE1, RTFL12, RTFL14, RTFL19, RTFL3, RTFL5, RTFL6, RTFL7, RTM1, RTNLB13, RTNLB3, RTV1, RUG2, RUL1,
RUP2, RUXF, RVE2, RWA1, RWA2, RXF12, RXF26, SAC8, SAC9, SAG12, SAG20, SAG21, SAG29, SAH7, SAHH2, SAL1, SAL2, SAM-2, SAMTL, SAP, SAP130a, SAP7, SARD1, SARK, SAUR20,
SAUR21, SAY1, SBE2.1, SBH2, SBP1, SBP3, SBT3.12, SBT3.5, SBT4.12, SBT4.13, SBT5.4, SBTI1.1, SC3, SCA3, SCAMP3, SCAMP5, SCAR4, SCD1, SCE1, SCL14, SCL33, SCL5, SCN1, scpl1, SCPL11,
SCPL12, scpl2, scpl20, scpl22, SCPL27, scpl28, scpl3, scpl33, scpl36, scpl38, scpl40, SCPL43, scpl44, SCPL45, scpl50, SCPL9, SCRL10, SCRL12, SCRL14, SCRL15, SCRL16, SCRL19, SCRL22, SCRL23, SCRL24,
SCRL26, SCRL4, SCRL6, SCRL8, SCRM2, SDE3, SDG21, SDG25, SDG4, SDH2-2, SDH2-3, SDH4, SDH8, SDP6, SDR2, SDR3, SDR5, SDS, SEC15B, SEF, SEH, SEP1, SEP3, SERAT2;1, SERK1,
SERK5, SEX1, SFH3, SFR2, SGP1, SGP2, SGR5, SGS3, SGT1B, SHB1, SHH1, SHI, SHM1, SHN3, SHOT1, SHP2, SIGE, SIGF, SINAT2, SIP1, SIP1A, SIP2;1, SIP4, SK 11, SK11,
SK13, SK14, SK19, SK20, SK3, SK4, SK9, SKB1, SKD1, SKdZeta, SKIP16, SKIP2, SKP2A, SKP2B, sks12, sks14, sks16, sks18, SKS2, sks5, SKS6, SKU5, SLD5, SLK1, SLK2,
SLOMO, SLP2, SLP3, SMAP1, SMG7, SMO1-1, SMT3, SNF4, SNF7.2, SNL3, SNOR111, SNRK2-8, SNRK2.1, SNRK2.5, SNRK2.7, SNX1, SNZ, SOB3, SOB5, SOG1, SOL1, SON1, SOS5, SOT7, SOUL-1,
SP1L5, SPA4, SPC98, SPDS2, SPDS3, SPH1, SPIK, SPL1, SPL10, SPL3, SPL7, SPO11-2, SPPL2, SPPL3, SPPL4, SPR1, SPS1F, SPS2, SPS2F, SPT16, SPX4, SPY, SQD2, SQE2, SQE6,
SRC2, SRF3, SRF6, SRF7, SRF8, SRFR1, SRG1, SRO1, SRS3, SRS7, SRT1, SS1, SSE1, SSI2, SSL1, ST4A, ST4C, STI, STK, STN7, STO, STOP1, STP1, STP2, STP4,
STP9, STR16, STS, STY8, SUA, SUB, SUC1, SUC2, SUC5, SUC8, SUE4, SUFE2, SULTR1;3, SULTR2;1, SULTR3;2, SULTR3;4, SULTR3;5, SULTR4;1, SULTR4;2, SUMM2, SUR1, SUS1, SUS4, SUV2, SUVR2,
SUVR4, SVL1, SVP, SWEET11, SWEET12, SWEET14, SWEET16, SWEET17, SWEET2, SWEET7, SWEET8, SWI1, SWN, SYN3, SYNC1, SYP132, SYP21, SYP61, SYP71, SYP81, SYTA, TAA1, TAAC, TADA, TAF12,
TAF7, TAG1, TBL10, TBL14, TBL15, TBL16, TBL19, TBL2, TBL22, TBL23, TBL24, TBL25, TBL28, TBL3, TBL32, TBL33, TBL34, TBL38, TBL39, TBL41, TBL6, TBL7, TBL9, TBP2, TCH2,
TCH3, TCL1, TCP10, TCP11, TCP14, TCP15, TCP16, TCP20, TCP3, TCP4, TCP8, TCTP, TCX2, TDP1, TDR1, TDT, TET15, TET5, TET8, TET9, TFIIIA, TFIIS, TGA3, TGA4, TGA9,
TH1, THA2, THI1, THIC, THO1, THO5, THO7, THY-2, TI2, TIC, Tic20-IV, TIFY7, TIFY8, TIM10, TIM17-2, TIM44-2, TIM9, TINY2, TIP3;1, TIP4;1, TIR1, TKL, TKPR2, TL29, TLL1,
TLP11, TLP18.3, TMO6, TMT1, TMT2, tny, TO1, TOC64-III, TOC75-IV, TOE3, TOM1, TOM20-2, TOM22-V, TOP1ALPHA, TOPP1, TOPP4, TOPP9, TOR, TPD1, TPK2, TPK4, TPL, TPPF, TPPH, TPPJ,
TPR1, TPR12, TPR2, TPR4, TPR9, TPS02, TPS03, TPS04, TPS10, TPS12, TPS14, TPS4, TPS5, TPS8, TPST, TPX2, TRB1, TRFL6, TRFL9, TRH1, TRM10, TRM11, TRM12, TRM18, TRM21,
TRM22, TRM23, TRM25, TRM26, TRM30, TRM33, TRM82, TRN1, TRN2, TRO, TRP1, TRX5, TRXF1, TS1, TSC10A, TSC10B, TSF, TSK, TT1, TT5, TTA1, TTG1, TTG2, TTL1, TTL2,
TUA3, TUA5, TUB1, TUB2, TUB4, TUB6, TYRDC, U3B, UBC11, UBC17, UBC22, UBC23, UBC25, UBC29, UBC31, UBC34, UBC36, UBC37, UBC8, UBP15, UBP19, UBP22, UBP3, UBP9, UBQ13,
UBQ4, UBQ8, UCL1, UCNL, UCP2, UEV1D-4, UGD1, UGD3, UGLYAH, UGP1, UGP3, UGT71C1, UGT71C5, UGT71D1, UGT73B2, UGT73B3, UGT73B5, UGT73C1, UGT74B1, UGT76B1, UGT76D1, UGT78D1, UGT78D2, UGT84A1, UGT84A2,
UGT84A4, UGT84B1, UGT84B2, UGT85A2, UGT88A1, UGT89B1, UK/UPRT1, UKL2, ULT2, UMAMIT10, UMAMIT12, UMAMIT19, UMAMIT22, UMAMIT25, UMAMIT26, UMAMIT29, UMAMIT3, UMAMIT30, UMAMIT32, UMAMIT33, UMAMIT36, UMAMIT38, UMAMIT4, UMAMIT41, UMAMIT42,
UMAMIT44, UMAMIT45, UMAMIT46, UMAMIT47, UNE12, UNE17, UNE9, UPL2, UPL4, UPL7, UPS5, URH1, USPL1, UTR6, UVR8, UXS3, UXS5, VAB3, VAG2, VAMP725, VAR1, VAR3, VCL1, VDAC2, VDAC3,
VDAC5, VEP1, VHA-A, VHA-A1, VHA-A2, VHA-A3, VHA-E3, VIIIA, VIK, VIM1, VIM2, VIM3, VIM4, VIP5, VLN1, VLN3, VLN4, VND1, VND7, VPS2.1, VPS24.2, VPS41, VPS46.1, VPS60.2, VRN5,
VSP1, VSP2, VSR1, VSR6, VTC5, VTE5, VTI13, WAG2, WAK2, WAK5, WAKL5, WAT1, WAVH1, WCRKC1, WDL1, WES1, WIN1, WIN2, WIP3, WIP4, WLIM1, WLIM2a, WNK1, WNK5, WNK7,
WNK9, WOX11, WOX5, WOX7, WOX8, WPP3, WRI1, WRI4, WRKY10, WRKY11, WRKY12, WRKY14, WRKY17, WRKY2, WRKY22, WRKY23, WRKY27, WRKY29, WRKY3, WRKY30, WRKY35, WRKY45, WRKY48, WRKY49, WRKY53,
WRKY57, WRKY6, WRKY61, WRKY64, WRKY65, WRKY69, WRKY72, WRKY74, WSD1, WSIP2, WUS, XBAT31, XBAT32, XBCP3, XCP2, XCT, XDH2, XERICO, XGD1, XIB, XIC, XID, XPB2, XPO1B, XRCC4,
XRI1, XSP1, XTH14, XTH15, XTH16, XTH2, XTH20, XTH21, XTH24, XTH29, XTH3, XTH30, XTH7, XTH8, XYL1, XYL4, XYP2, Y14, YAB2, YAB5, YLS5, YLS7, YLS9, YSL1, YSL2,
YSL3, YSL6, YUC10, YUC4, YUC5, YUC6, YUC7, YUC8, YUC9, YY1, ZAC, ZAR1, ZCF37, ZCF61, ZF3, ZFHD1, ZFN2, ZFP1, ZFP6, ZFP7, ZIGA4, ZIP1, ZIP11, ZIP12, ZIP2,
ZIP3, ZIP5, ZPR2, ZW2, ZW9, ZYP1b

Family: HB
Product: homeobox protein 5
GEO sample: GSM1925332
